ZNF263 (zinc finger protein 263)
Homo sapiens, TransmiR v3, ChIP-seq

Level 1: binding at a predicted promoter (306):
hsa-let-7a-2, hsa-let-7a-3, hsa-let-7b, hsa-mir-1-1, hsa-mir-100, hsa-mir-10392, hsa-mir-10394, hsa-mir-10395, hsa-mir-10396a, hsa-mir-10396b, hsa-mir-10401, hsa-mir-10525, hsa-mir-10526, hsa-mir-10a, hsa-mir-11399, hsa-mir-1181, hsa-mir-1184-2, hsa-mir-1184-3, hsa-mir-1199, hsa-mir-12115, hsa-mir-12118, hsa-mir-12121, hsa-mir-12125, hsa-mir-12126, hsa-mir-12127,
hsa-mir-12128, hsa-mir-12132, hsa-mir-12133, hsa-mir-12135, hsa-mir-12136, hsa-mir-1227, hsa-mir-1231, hsa-mir-1233-1, hsa-mir-1233-2, hsa-mir-1234, hsa-mir-124-1, hsa-mir-1243, hsa-mir-1250, hsa-mir-1258, hsa-mir-125b-1, hsa-mir-126, hsa-mir-1273c, hsa-mir-128-2, hsa-mir-1284, hsa-mir-1296, hsa-mir-1302-10, hsa-mir-1302-3, hsa-mir-1305, hsa-mir-132, hsa-mir-133a-2,
hsa-mir-137, hsa-mir-139, hsa-mir-140, hsa-mir-141, hsa-mir-1469, hsa-mir-146b, hsa-mir-152, hsa-mir-153-1, hsa-mir-15a, hsa-mir-16-1, hsa-mir-181c, hsa-mir-181d, hsa-mir-1914, hsa-mir-193b, hsa-mir-196a-2, hsa-mir-198, hsa-mir-200c, hsa-mir-202, hsa-mir-206, hsa-mir-208a, hsa-mir-212, hsa-mir-2278, hsa-mir-23a, hsa-mir-23b, hsa-mir-24-1,
hsa-mir-24-2, hsa-mir-2467, hsa-mir-2682, hsa-mir-26a-1, hsa-mir-27a, hsa-mir-27b, hsa-mir-3064, hsa-mir-3126, hsa-mir-3127, hsa-mir-3128, hsa-mir-3132, hsa-mir-3133, hsa-mir-3135a, hsa-mir-3139, hsa-mir-3143, hsa-mir-3155a, hsa-mir-3158-2, hsa-mir-3166, hsa-mir-3167, hsa-mir-3178, hsa-mir-3183, hsa-mir-3185, hsa-mir-3187, hsa-mir-3190, hsa-mir-3194,
hsa-mir-3195, hsa-mir-3196, hsa-mir-3197, hsa-mir-3198-2, hsa-mir-3199-1, hsa-mir-3202-1, hsa-mir-338, hsa-mir-339, hsa-mir-340, hsa-mir-346, hsa-mir-3613, hsa-mir-3615, hsa-mir-3619, hsa-mir-3622a, hsa-mir-3648-1, hsa-mir-3648-2, hsa-mir-3650, hsa-mir-365a, hsa-mir-3661, hsa-mir-3665, hsa-mir-3666, hsa-mir-3675, hsa-mir-3677, hsa-mir-3678, hsa-mir-3679,
hsa-mir-3680-2, hsa-mir-3714, hsa-mir-383, hsa-mir-3907, hsa-mir-3912, hsa-mir-3913-1, hsa-mir-3913-2, hsa-mir-3919, hsa-mir-3943, hsa-mir-3975, hsa-mir-3978, hsa-mir-4251, hsa-mir-4256, hsa-mir-4282, hsa-mir-4285, hsa-mir-4287, hsa-mir-4297, hsa-mir-4304, hsa-mir-4317, hsa-mir-4322, hsa-mir-4323, hsa-mir-4427, hsa-mir-4440, hsa-mir-4441, hsa-mir-4442,
hsa-mir-4451, hsa-mir-4464, hsa-mir-4466, hsa-mir-4477a, hsa-mir-4480, hsa-mir-4492, hsa-mir-4501, hsa-mir-4513, hsa-mir-4514, hsa-mir-4520-1, hsa-mir-4520-2, hsa-mir-4521, hsa-mir-4530, hsa-mir-4632, hsa-mir-4638, hsa-mir-4646, hsa-mir-4648, hsa-mir-4660, hsa-mir-4666a, hsa-mir-4667, hsa-mir-4669, hsa-mir-4672, hsa-mir-4674, hsa-mir-4677, hsa-mir-4683,
hsa-mir-4687, hsa-mir-4690, hsa-mir-4697, hsa-mir-4701, hsa-mir-4706, hsa-mir-4709, hsa-mir-4710, hsa-mir-4714, hsa-mir-4716, hsa-mir-4722, hsa-mir-4731, hsa-mir-4740, hsa-mir-4742, hsa-mir-4743, hsa-mir-4747, hsa-mir-4750, hsa-mir-4754, hsa-mir-4761, hsa-mir-4763, hsa-mir-4793, hsa-mir-4794, hsa-mir-483, hsa-mir-486-1, hsa-mir-5003, hsa-mir-504,
hsa-mir-5047, hsa-mir-5087, hsa-mir-5093, hsa-mir-5187, hsa-mir-5188, hsa-mir-5191, hsa-mir-5194, hsa-mir-548ac, hsa-mir-548aw, hsa-mir-548d-2, hsa-mir-548f-3, hsa-mir-548s, hsa-mir-550a-3, hsa-mir-5584, hsa-mir-5687, hsa-mir-5690, hsa-mir-5693, hsa-mir-5696, hsa-mir-5699, hsa-mir-5708, hsa-mir-5787, hsa-mir-597, hsa-mir-603, hsa-mir-6073, hsa-mir-608,
hsa-mir-6081, hsa-mir-6090, hsa-mir-617, hsa-mir-618, hsa-mir-619, hsa-mir-621, hsa-mir-626, hsa-mir-641, hsa-mir-647, hsa-mir-6504, hsa-mir-6508, hsa-mir-6510, hsa-mir-6515, hsa-mir-6516, hsa-mir-652, hsa-mir-6529, hsa-mir-657, hsa-mir-661, hsa-mir-671, hsa-mir-6717, hsa-mir-6724-1, hsa-mir-6724-2, hsa-mir-6724-3, hsa-mir-6724-4, hsa-mir-6733,
hsa-mir-6740, hsa-mir-6753, hsa-mir-676, hsa-mir-6760, hsa-mir-6762, hsa-mir-6763, hsa-mir-6775, hsa-mir-6782, hsa-mir-6785, hsa-mir-6787, hsa-mir-6789, hsa-mir-6790, hsa-mir-6791, hsa-mir-6794, hsa-mir-6799, hsa-mir-6800, hsa-mir-6801, hsa-mir-6806, hsa-mir-6807, hsa-mir-6808, hsa-mir-6829, hsa-mir-6835, hsa-mir-6849, hsa-mir-6852, hsa-mir-6859-2,
hsa-mir-6883, hsa-mir-6885, hsa-mir-7-3, hsa-mir-7107, hsa-mir-7153, hsa-mir-7162, hsa-mir-7703, hsa-mir-7706, hsa-mir-7845, hsa-mir-7846, hsa-mir-7854, hsa-mir-7855, hsa-mir-7973-2, hsa-mir-8055, hsa-mir-8057, hsa-mir-8065, hsa-mir-8067, hsa-mir-8073, hsa-mir-8082, hsa-mir-8089, hsa-mir-887, hsa-mir-9-1, hsa-mir-9-2, hsa-mir-9-3, hsa-mir-921,
hsa-mir-922, hsa-mir-939, hsa-mir-940, hsa-mir-9718, hsa-mir-9898, hsa-mir-9986

Level 2: binding at a promoter supported by high-throughput data (210):
hsa-mir-4641, hsa-mir-5586, hsa-mir-6780a, hsa-mir-103a-1, hsa-mir-1273d, hsa-mir-6884, hsa-mir-637, hsa-mir-6818, hsa-mir-585, hsa-mir-30c-1, hsa-mir-614, hsa-mir-1255a, hsa-mir-4707, hsa-mir-3940, hsa-mir-6881, hsa-mir-6759, hsa-mir-3658, hsa-mir-6843, hsa-mir-1289-2, hsa-mir-2277, hsa-mir-1200, hsa-mir-6857, hsa-mir-1539, hsa-mir-5094, hsa-mir-4766,
hsa-mir-4653, hsa-mir-4673, hsa-mir-4671, hsa-mir-6837, hsa-mir-615, hsa-let-7e, hsa-mir-3922, hsa-mir-3179-1, hsa-mir-2681, hsa-mir-548ar, hsa-mir-501, hsa-mir-450b, hsa-mir-6798, hsa-mir-4771-2, hsa-mir-5009, hsa-mir-5682, hsa-mir-4274, hsa-mir-3157, hsa-mir-125a, hsa-mir-548ax, hsa-mir-564, hsa-mir-4774, hsa-mir-4798, hsa-mir-4799, hsa-mir-455,
hsa-mir-30e, hsa-mir-6512, hsa-mir-609, hsa-mir-6766, hsa-mir-569, hsa-mir-4785, hsa-mir-4511, hsa-mir-4756, hsa-mir-3688-2, hsa-mir-362, hsa-mir-3611, hsa-mir-5572, hsa-mir-4329, hsa-mir-3662, hsa-mir-103a-2, hsa-mir-6719, hsa-mir-548t, hsa-mir-6853, hsa-mir-6854, hsa-mir-5697, hsa-mir-6514, hsa-mir-4320, hsa-mir-877, hsa-mir-3120, hsa-mir-548h-1,
hsa-mir-3671, hsa-mir-4452, hsa-mir-181b-2, hsa-mir-1303, hsa-mir-4657, hsa-mir-3121, hsa-mir-4453, hsa-mir-555, hsa-mir-188, hsa-mir-6891, hsa-mir-4422, hsa-mir-7161, hsa-mir-2116, hsa-mir-4705, hsa-mir-6764, hsa-mir-4424, hsa-mir-584, hsa-mir-208b, hsa-mir-938, hsa-mir-3605, hsa-mir-1277, hsa-mir-6501, hsa-mir-3680-1, hsa-mir-4727, hsa-mir-218-2,
hsa-mir-497, hsa-mir-502, hsa-mir-625, hsa-mir-195, hsa-mir-4522, hsa-mir-6839, hsa-mir-6882, hsa-mir-3199-2, hsa-mir-532, hsa-mir-2909, hsa-mir-3115, hsa-mir-4485, hsa-mir-579, hsa-mir-6877, hsa-mir-605, hsa-mir-1285-1, hsa-mir-30c-2, hsa-mir-4803, hsa-mir-6728, hsa-mir-4519, hsa-mir-6070, hsa-mir-450a-2, hsa-mir-4515, hsa-mir-4503, hsa-mir-1278,
hsa-mir-6878, hsa-mir-6828, hsa-mir-500b, hsa-mir-3656, hsa-mir-4728, hsa-mir-548b, hsa-mir-586, hsa-mir-6841, hsa-mir-6859-3, hsa-mir-3614, hsa-mir-1180, hsa-mir-1256, hsa-mir-6752, hsa-mir-761, hsa-mir-4523, hsa-mir-4681, hsa-mir-4688, hsa-mir-762, hsa-mir-6781, hsa-mir-4644, hsa-mir-4659a, hsa-mir-604, hsa-mir-8063, hsa-mir-6874, hsa-mir-99b,
hsa-mir-660, hsa-mir-378a, hsa-mir-542, hsa-mir-600, hsa-mir-6079, hsa-mir-4762, hsa-mir-503, hsa-mir-450a-1, hsa-mir-8077, hsa-mir-634, hsa-mir-1281, hsa-mir-6742, hsa-mir-6723, hsa-mir-4753, hsa-mir-548e, hsa-mir-3179-4, hsa-mir-10b, hsa-mir-933, hsa-mir-548aa-2, hsa-mir-1288, hsa-mir-424, hsa-mir-550a-1, hsa-mir-5000, hsa-mir-4434, hsa-mir-6865,
hsa-mir-6864, hsa-mir-181a-2, hsa-mir-630, hsa-mir-30a, hsa-mir-3116-1, hsa-mir-548am, hsa-mir-636, hsa-mir-6827, hsa-mir-5001, hsa-mir-548a-3, hsa-mir-583, hsa-mir-3684, hsa-mir-4506, hsa-mir-3158-1, hsa-mir-1253, hsa-mir-4292, hsa-mir-548o-2, hsa-mir-582, hsa-mir-591, hsa-mir-6889, hsa-mir-4512, hsa-mir-550a-2, hsa-mir-3130-2, hsa-mir-500a, hsa-mir-3140,
hsa-mir-4295, hsa-mir-3655, hsa-mir-3692, hsa-mir-1287, hsa-mir-8066, hsa-mir-4713, hsa-mir-6505, hsa-mir-4751, hsa-mir-5089, hsa-mir-101-1
